Organism: Mus musculus (genes given as human orthologs)
Source: Harmonizome dataset MPO Gene-Phenotype Associations
Set type: phenotype
Association: gene-phenotype associations from phenotyping studies of knockout mice
Measurement: association by various assays depending on phenotype

Genes (194):
SLC13A5, PPARG, PHB2, FOXO1, SIK3, HCRT, TBC1D1, PLIN2, NMUR2, CACNA1G, MARK3, PNRC2, TLR5, ARID5B, SRA1, SLC27A5, OSMR, RCAN2, MARK2, ALMS1, SQSTM1, MAPK13, TUB, ABCG1, HADH,
ESRRA, EPM2AIP1, HSD11B1, TRPV1, SOCS3, AGTR2, CLOCK, NOCT, DDIT3, HDC, CAMKK2, BCO1, SERTAD2, MGAT4A, HIF1AN, DRD3, CERS6, KDM3A, PRKAB1, MBOAT4, ITPRID2, SDC3, AHNAK, ZFAND5, NCOR1,
PPP1R3A, NTRK2, MRAP2, ZC3H4, AHSG, CRTC3, RLN3, ADIPOR2, CCDC80, NPC1L1, NR1H4, PRLH, TNF, APOC3, MECP2, LTA, GDF3, CNR1, CTF1, MC4R, APOE, FOXS1, MCHR1, FABP2, AKT1,
PTPN1, POMC, LCLAT1, OPA1, HMGA2, TP53INP1, MIR378A, NCOA3, PRKAB2, CCL13, NPY5R, ASIP, CAV1, LIPE, PRLHR, PRCP, BBS4, PRKAR2B, PLIN1, INPP5K, TERF2IP, ZEB1, LEPR, ATXN2, PYY,
GPR26, FTO, FABP5, IKBKE, RGPD1, MOGAT2, CACNA1B, PASK, IL18, GPR50, SELENON, BBS12, CBL, RMI1, MFSD2A, PDE10A, RAPGEF3, KCNJ11, ADIPOQ, CARTPT, IL1R1, CNOT3, ADRB3, CIDEC, SCD,
ADRA1B, PGF, SAT1, CELF4, COL1A1, SLC16A1, CSPG4, PCNA, MMP19, NOS3, GHRHR, GHSR, NPY6RP, FFAR4, SST, DOK1, SGMS2, ACOT11, PNLIP, DUSP1, SLC25A25, LRP6, CLPP, SIRT3, GATM,
MC3R, OMA1, BDNF, BCAT2, MAPK8, HTR2C, KCNA3, INPPL1, MARK4, SLC30A8, LDLR, GPD2, SAMD4A, ADIPOR1, UCP1, AEBP1, GALP, PPARA, NPBWR1, PROX1, SIM1, GPBAR1, NHLH2, PPARGC1A, GPR21,
A2M, CPT1C, COL5A3, DGAT1, HRH3, UBB, SELENOM, AKT2, PCSK1, MTM1, WRN, CRBN, NCOR2, PTGS2, ARRDC3, ZMPSTE24, CREBBP, NR2C2, CYP19A1

Set: abnormal susceptibility to weight gain
anomaly in body weight over time when compared to the average increase in weight on the same diet, with equal energy (calorie) intake (Mammalian Phenotype Ontology, MP_0011117)
Link: http://www.informatics.jax.org/searches/Phat.cgi?id=MP:0011117
